N-terminal peptidyl-lysine acetylation (GO:0018076)
Rattus norvegicus, miEAA, GO Annotations indirect mature

microRNAs (1):
- rno-miR-25-3p
